# autosomal dominant Wolfram syndrome

Organism: Rattus norvegicus
Source: Alliance of Genome Resources disease annotations
Evidence codes: IEA electronic annotation

A Wolfram syndrome that is characterized by congenital progressive hearing impairment, diabetes mellitus, and optic atrophy and that has material basis in autosomal dominant inheritance of a heterozygous mutation in the WFS1 gene on chromosome 4p16.

Associated genes (1):
- Wfs1 (wolframin ER transmembrane glycoprotein): implicated via orthology, IEA based on WFS1 (Hsa)

Identifier: DOID:0080584
Synonyms: progressive hearing loss with optic atrophy and/or impaired glucose regulation; WFSL; Wolfram-like disorder; WOLFRAM-LIKE SYNDROME; Wolfram-like syndrome, autosomal dominant
Parent terms: is a autosomal dominant disease; is a Wolfram syndrome
